Organism: Homo sapiens
Source: MSigDB 2026.2.Hs, Human Phenotype Ontology

Members (157):
PRKAR1A, PLOD1, TGFBR1, FZD2, XYLT1, RMRP, BMP1, HGD, PUS3, CHST14, SP7, BCL11A, DNM1L, NLRP3, DACT1, SMAD2, PPP1R21, FKBP10, SLC29A3, WNT1, ESCO2, CSGALNACT1, DSE, SLC39A13, CYB5R3,
PHLDB1, CYP1B1, IFITM5, PGM1, MESD, LRP5, COL1A1, RBSN, GATA1, TENT5A, PTEN, PRSS56, B3GALT6, IMPG2, SLC26A2, UROD, ARL2, HYAL2, KDM1A, LTBP2, SF3B2, DVL3, RYR3, PPP1R15B, PIGT,
HLA-DPB1, MED16, B3GAT3, KMT2A, NFIX, GNB2, ZNF469, B4GALT7, SMAD3, MVK, HLA-DPA1, MC1R, TRMT10A, AKT1, FGFR1, MSX2, EXOSC1, GHR, MBTPS2, PLCB4, IPO8, P4HB, MFRP, BEST1, CTCF,
PAX2, OCA2, HECTD4, KRAS, CANT1, ALPL, RPS23, MAP3K7, PSMB8, IGF2, PRMT7, KDM6A, ROR2, SON, DVL1, CYB5A, SEC24D, POLR3A, CLCNKB, WNT5A, CHSY1, DNASE1L3, COL12A1, TGFB3, SALL1,
AMOTL1, COL1A2, CFAP410, XYLT2, TEK, COG4, FKBP14, CACHD1, UNC45A, CHST3, NXN, EMILIN1, ABCC6, GDF11, PRKG2, CRTAP, HADHA, TMEM163, ENPP1, C1R, PRTN3, CTLA4, VPS4A, PTPN22, DPAGT1,
POLRMT, PRDM5, TGFB2, ADAMTSL2, CTSK, PAX1, MED27, UROS, FEM1B, WWOX, SERPINF1, TGFBR2, CREB3L1, SERPINH1, TRMT5, KIFBP, INPPL1, PPIB, TMEM38B, CA2, FBN1, WASF1, COL5A1, MYOC, MDGA2,
PYCR1, KMT2D, TELO2, RNU4-2, MEGF8, ADAMTS2, ATP6V0A2

Gene set: HP_ABNORMAL_SCLERA_MORPHOLOGY
Abnormal sclera morphology. An abnormality of the sclera. [https://orcid.org/0000-0002-0736-9199]
Exact source: HP:0000591
